microRNA set: regulation of glucose import
Species: Homo sapiens
Database: miEAA, miRPathDB GO Biological process mature

microRNAs (13):
- hsa-miR-105-5p
- hsa-miR-125a-5p
- hsa-miR-126-3p
- hsa-miR-133b
- hsa-miR-138-5p
- hsa-miR-143-3p
- hsa-miR-184
- hsa-miR-19a-3p
- hsa-miR-203a-3p
- hsa-miR-29a-3p
- hsa-miR-3678-5p
- hsa-miR-422a
- hsa-miR-451a
